Organism: Bos taurus
Source: Gene Ontology annotations
Aspect: molecular function
Evidence codes: IBA biological aspect of ancestor; IEA electronic annotation; ISS sequence or structural similarity

Genes annotated directly (3):
- METTL5 (methyltransferase 5, N6-adenosine): enables, IEA
- TFB2M (transcription factor B2, mitochondrial): enables, ISS; IEA
- ZCCHC4 (zinc finger CCHC-type containing 4): enables, IEA; ISS; IBA

GO term: rRNA (adenine-N6-)-methyltransferase activity
Catalysis of the reaction: adenosine in rRNA + S-adenosyl-L-methionine = H+ + N(6)-methyladenosine in rRNA + S-adenosyl-L-homocysteine.
Identifier: GO:0008988
Parent terms: is a N-methyltransferase activity; is a rRNA (adenine) methyltransferase activity
